Organism: Dictyostelium discoideum
Source: Gene Ontology annotations
Aspect: molecular function
Evidence codes: IBA biological aspect of ancestor; IEA electronic annotation

Genes annotated directly (1):
- DDB_G0288055: enables, IEA; IBA

Further genes annotated to more specific terms (11):
- DDB_G0267924 (Na+/K+ ATPase)
- DDB_G0269864 (hypothetical protein)
- DDB_G0275169 (hypothetical protein)
- DDB_G0281877 (hypothetical protein)
- DDB_G0290253 (hypothetical protein)
- DDB_G0292412 (cation transporter)
- DDB_G0292830 (hypothetical protein)
- ionA (ATPase, P-type cation exchange, alpha subunit)
- kcnma1 (calcium-activated BK potassium channel, alpha subunit)
- nhe1 (Na-H exchanger)
- potA (calcium-activated BK potassium channel, alpha subunit family protein)

GO term: potassium ion transmembrane transporter activity
Enables the transfer of potassium ions (K+) from one side of a membrane to the other.
Identifier: GO:0015079
Synonyms: potassium transporter activity
Parent terms: is a metal ion transmembrane transporter activity
Child terms with annotated genes: potassium channel activity (4); P-type potassium transmembrane transporter activity (2); solute:potassium antiporter activity (4); high-affinity potassium ion transmembrane transporter activity (1)
